Organism: Homo sapiens
Source: CellMarker 2.0
Tissue: Blood
Condition: normal

Marker genes (3):
- CD8A (CD8 subunit alpha): reported as CD8; experiment (PMID 35185925)
- CD3: experiment (PMID 35185925)
- IL2RA (interleukin 2 receptor subunit alpha): reported as CD25; experiment (PMID 35185925)

Cell type: Early activated CD8+ T cell, Blood
Papers: High Interferon Signature Leads to Increased STAT1/3/5 Phosphorylation in PBMCs From SLE Patients by Single Cell Mass Cytometry. Frontiers in immunology 2022 (PMID 35185925)
